# hsa-miR-4652-5p

Organism: Homo sapiens
Source: Harmonizome dataset TargetScan Predicted Nonconserved microRNA Targets
Set type: microRNA
Association: target gene-microRNA associations predicted using nonconserved miRNA seed sequences
Measurement: association by computational motif search

Genes (448):
MXRA8, PDE8B, TIA1, DNAJC15, TMEM67, KCTD15, F2R, COG8, SPATA31A1, PDF, CLEC17A, PHTF2, IQCK, TTC38, PINLYP, PRCP, SPATA31A3, SPATA31A5, SPATA31A6, RET, ZFTA, SPATA31A7, DRG2, ZNF285, LNPEP,
GNG7, APOM, SIDT1, ACTR2, CNTN3, SBSPON, CHL1, ZDHHC3, SLC25A32, NLRC3, ZMYND15, OTUD7B, BBS4, CRLF3, SNAPIN, SRP19, IQGAP2, TMEM121B, COG5, ACADSB, TM9SF3, MRAP, SERPINA10, CD19, YTHDC1,
EFCAB5, ENY2, FAM216B, ZBTB21, BRK1, SLC38A1, SERPINB7, TSLIG3C, ZMYM4, CPLX3, RASSF4, PPT1, LHX1, NDUFB5, MAGOHB, MTERF1, WDR72, NUP58, CCDC97, AP2S1, SMARCE1, ZBTB10, FLVCR1, ZDHHC18, STIMATE,
CCDC116, MYO5B, SCN4A, STS, ENPP3, PSMD5, PARVA, LUZP1, PPP1R9A, ZNF714, CNGA2, EIF4EBP2, ASB6, CHP2, TRMT10B, PLIN4, MYOZ1, SPRY3, GJB1, CSF1R, PRR34, RYR1, VWA5B2, ILDR1, RTL10,
TTC5, CRYM, DDX41, GDE1, G6PC2, ATG9B, GPR137C, LURAP1L, ZNF488, BYSL, NUTM2F, NUTM2G, MANBAL, COQ8B, KCNJ9, UGT3A1, SNX19, RND1, ACSM5, DENND2B, CLIP3, NFIX, DOLK, FIZ1, RPAP2,
FOXF1, PXMP4, MCMDC2, EVPLL, NRL, EMX1, GLT1D1, CEBPG, CLDN2, SNX20, CEP162, C6orf47, EDN3, GRAMD1C, S1PR3, HOXA7, NEU1, BCL11A, BNC1, CYP2S1, TRPC4AP, HTR5A, DPM2, ZNF185, TBL2,
TFDP2, CEACAM3, SNCB, VAMP2, PDYN, FKBP5, SLC25A23, LIN52, FAM53C, TCF21, LZTS3, BEND4, PLPPR2, AGXT, MAP3K13, ZNF517, SLC5A6, TUBB, FGFR4, ULK3, CNGB1, IGBP1, GALNT17, CRCP, SERPINA1,
OGFOD3, RHOBTB2, ZNF585B, PHOX2A, FIGNL2, ZC3HAV1, FOXJ1, LSM2, RYR3, DLG3, VTA1, KCTD21, JOSD1, CD6, ADISSP, SEC14L2, TJAP1, DDX42, LYST, SMIM5, MMD2, LAT2, DENND1B, SEPTIN12, FRA10AC1,
NLGN2, KIAA1755, FLII, PTPN14, ATP2C1, JRK, NKX2-1, MIGA2, FAM217A, ATP6V1E1, PGC, FRS3, C18orf63, YAF2, ENDOV, LRRC46, ARL6IP1, MGAT1, MAGEA8, EP400, DHFR, ZDHHC7, ATG9A, DYDC2, ZBTB46,
RALGPS1, TMEM229B, ZNF585A, SFT2D3, NHLRC2, CARMIL3, PGCKA1, WSB2, CDS2, ATP2B2, SEMA4B, SLC27A4, SDC3, BFAR, ADAMTS10, MED8, CDIP1, IRX6, WNT5A, SPTBN4, PSG1, PSG8, PICK1, TKT, NIPSNAP1,
SHOX, FCHSD2, ZFR2, P2RX2, SERINC5, CDK18, C22orf46P, ITSN1, PPIE, CHDH, MLX, PRIM2, FRAS1, LLGL1, RND2, ACBD7, MRPL43, CLPB, VAC14, SLC35A2, AFAP1, ZFYVE28, FZD9, SYDE1, GLP1R,
AK1, TPRA1, ZNF445, PAK6, F7, ZNF606, ARHGEF38, CORO2A, HPS1, PHKG2, LRCH4, SLC9A4, ABCF1, SLC18A3, DHFR2, XKR9, ARHGEF4, FAM234A, ALPK3, LRRC8B, BMAL1, DDX60L, OLA1, CEACAM6, KLHL30,
DNAJB12, DGCR2, UNC79, PDPR, GNG4, VAPB, TSKU, CDH23, CPNE7, GIPC3, GRAMD4, KRT71, PPP1R3B, ABCE1, GEN1, GGA3, EI24, ERP44, IKZF1, FAM229B, ABCD1, ZNF346, TRAM1, CFAP77, CHMP7,
TLN2, OPA3, INTS6, ZNF275, ARPIN, SNAPC2, MYD88, ELFN2, KDM5A, RABEP2, AFTPH, SUSD6, PRH2, ULK1, LINC03040, ZFP90, RNF150, KCTD11, COL5A3, SERPINB8, RAB6B, SOX10, LY86, MMP15, PPP1R12C,
CLDN19, RFT1, RILPL1, MTHFSD, GNB4, RSPO4, NPAS2, GATC, PTGIR, RPEL1, CCNY, SLC44A2, SHF, TBC1D13, GCSAM, DDHD1, GARNL3, PHF8, F2RL1, EVI5, ELOA, IVNS1ABP, CLSTN2, SSPN, SLC38A12,
SH3BGRL3, TMPRSS13, BCL2A1, ADGRD1, AKR1D1, CISH, CYBRD1, PADI2, VSIR, HOXA5, MOSPD1, RNF10, CERS6, DEPTOR, TRAK1, ZBTB7C, TRIM5, KBTBD4, FAXDC2, NEDD4, BNC2, RICTOR, CCBE1, RPE, KIAA1549L,
SLC14A1, CWF19L2, FEZ1, PMPCB, C10orf90, WDR77, TECRL, C10orf55, STAMBP, MSI2, HDLBP, MTMR14, PPT2, PATE4, MYORG, MPC1, FUT1, TAOK2, A1CF, GREM2, RAB6C, SESN2, KCNK15, CCNB1, FHL5,
DHX37, HBS1L, AMER2, PIP5K1C, TRIM31, DAPK3, PHKA1, ZNF248, CAMSAP1, C10orf53, UBXN7, RTL1, CBLN2, KCNMA1, RAB3IL1, MALL, HNRNPA2B1, MED29, BAIAP3, NCOA5, GAPVD1, POLE3, ABCB8

Link: http://www.targetscan.org/cgi-bin/targetscan/vert_70/targetscan.cgi?mirg=hsa-miR-4652-5p
